Organism: Homo sapiens
Source: Harmonizome dataset TargetScan Predicted Nonconserved microRNA Targets
Set type: microRNA
Association: target gene-microRNA associations predicted using nonconserved miRNA seed sequences
Measurement: association by computational motif search

Genes (143):
- DNAJB5 (DnaJ heat shock protein family (Hsp40) member B5)
- INF2 (inverted formin 2)
- NDUFA3 (NADH:ubiquinone oxidoreductase subunit A3)
- RBM41 (RNA binding motif protein 41)
- LRRC3B (leucine rich repeat containing 3B)
- PLK4 (polo like kinase 4)
- BDKRB2 (bradykinin receptor B2)
- PLCXD1 (phosphatidylinositol specific phospholipase C X domain containing 1)
- FGF18 (fibroblast growth factor 18)
- ARID1B (AT-rich interaction domain 1B)
- HNF4A (hepatocyte nuclear factor 4 alpha)
- ENTPD7 (ectonucleoside triphosphate diphosphohydrolase 7)
- SCN2B (sodium voltage-gated channel beta subunit 2)
- RIMS4 (regulating synaptic membrane exocytosis 4)
- EPS8L1 (EPS8 signaling adaptor L1)
- NSMF (NMDA receptor synaptonuclear signaling and neuronal migration factor)
- SURF4 (surfeit 4)
- ARID2 (AT-rich interaction domain 2)
- BCO2 (beta-carotene oxygenase 2)
- KLHDC7B (kelch domain containing 7B)
- CDK2AP1 (cyclin dependent kinase 2 associated protein 1)
- NKD1 (NKD inhibitor of Wnt signaling pathway 1)
- FAS (Fas cell surface death receptor)
- NPDC1 (neural proliferation, differentiation and control 1)
- NXN (nucleoredoxin)
- TEX44 (testis expressed 44)
- INSYN2A (inhibitory synaptic factor 2A)
- TUSC1 (tumor suppressor candidate 1)
- MSX1 (msh homeobox 1)
- ZBTB22 (zinc finger and BTB domain containing 22)
- GPSM3 (G protein signaling modulator 3)
- EDARADD (EDAR associated via death domain)
- EIF2AK1 (eukaryotic translation initiation factor 2 alpha kinase 1)
- FAIM2 (Fas apoptotic inhibitory molecule 2)
- SLC11A1 (solute carrier family 11 member 1)
- VAX1 (ventral anterior homeobox 1)
- CKLF-CMTM1 (CKLF-CMTM1 readthrough)
- CMTM1 (CKLF like MARVEL transmembrane domain containing 1)
- LHPP (phospholysine phosphohistidine inorganic pyrophosphate phosphatase)
- FOXD1 (forkhead box D1)
- AP2B1 (adaptor related protein complex 2 subunit beta 1)
- MEGF6 (multiple EGF like domains 6)
- CEMIP2 (cell migration inducing hyaluronidase 2)
- ACTN4 (actinin alpha 4)
- SHISA6 (shisa family member 6)
- NHERF2 (NHERF family PDZ scaffold protein 2)
- SLC8B1 (solute carrier family 8 member B1)
- P2RY8 (P2Y receptor family member 8)
- PTPN7 (protein tyrosine phosphatase non-receptor type 7)
- GJB1 (gap junction protein beta 1)
- MAPK8IP3 (mitogen-activated protein kinase 8 interacting protein 3)
- LDLR (low density lipoprotein receptor)
- KCNC3 (potassium voltage-gated channel subfamily C member 3)
- SMARCD1 (SWI/SNF related BAF chromatin remodeling complex subunit D1)
- ZNF385A (zinc finger protein 385A)
- LZTS1 (leucine zipper tumor suppressor 1)
- ALDH16A1 (aldehyde dehydrogenase 16 family member A1)
- STRN4 (striatin 4)
- CHERP (calcium homeostasis endoplasmic reticulum protein)
- KDM4B (lysine demethylase 4B)
- SOD3 (superoxide dismutase 3)
- CAPN6 (calpain 6)
- CELF5 (CUGBP Elav-like family member 5)
- PTPRO (protein tyrosine phosphatase receptor type O)
- CTXN1 (cortexin 1)
- MROH6 (maestro heat like repeat family member 6)
- OLIG2 (oligodendrocyte transcription factor 2)
- KSR2 (kinase suppressor of ras 2)
- ZSWIM4 (zinc finger SWIM-type containing 4)
- ATP5IF1 (ATP synthase inhibitory factor subunit 1)
- TSPYL2 (TSPY like 2)
- ELAVL3 (ELAV like RNA binding protein 3)
- C14orf180 (chromosome 14 open reading frame 180)
- FKBP4 (FKBP prolyl isomerase 4)
- PIK3R2 (phosphoinositide-3-kinase regulatory subunit 2)
- GADD45B (growth arrest and DNA damage inducible beta)
- TKFC (triokinase and FMN cyclase)
- PPP1R15B (protein phosphatase 1 regulatory subunit 15B)
- BAHCC1 (BAH domain and coiled-coil containing 1)
- CREB3L2 (cAMP responsive element binding protein 3 like 2)
- SHANK3 (SH3 and multiple ankyrin repeat domains 3)
- TM4SF18 (transmembrane 4 L six family member 18)
- SORT1 (sortilin 1)
- NPTXR (neuronal pentraxin receptor)
- CHRNA4 (cholinergic receptor nicotinic alpha 4 subunit)
- ERH (ERH mRNA splicing and mitosis factor)
- FAM78A (family with sequence similarity 78 member A)
- ALDH6A1 (aldehyde dehydrogenase 6 family member A1)
- KMT5A (lysine methyltransferase 5A)
- RNF222 (ring finger protein 222)
- SPTSSA (serine palmitoyltransferase small subunit A)
- FBXL22 (F-box and leucine rich repeat protein 22)
- TRIM74 (tripartite motif containing 74)
- TRIM73 (tripartite motif containing 73)
- EOMES (eomesodermin)
- RPS6KL1 (ribosomal protein S6 kinase like 1)
- ZNF280D (zinc finger protein 280D)
- ATP2B4 (ATPase plasma membrane Ca2+ transporting 4)
- VLDLR (very low density lipoprotein receptor)
- ADCY9 (adenylate cyclase 9)
- ELP5 (elongator acetyltransferase complex subunit 5)
- PDLIM5 (PDZ and LIM domain 5)
- TLN2 (talin 2)
- ORMDL2 (ORMDL sphingolipid biosynthesis regulator 2)
- PPP1R13B (protein phosphatase 1 regulatory subunit 13B)
- FZD9 (frizzled class receptor 9)
- PIMREG (PICALM interacting mitotic regulator)
- WBP1 (WW domain binding protein 1)
- SLC25A44 (solute carrier family 25 member 44)
- TMEM63C (transmembrane protein 63C)
- SLC17A7 (solute carrier family 17 member 7)
- BEND7 (BEN domain containing 7)
- CARD14 (caspase recruitment domain family member 14)
- IL22RA2 (interleukin 22 receptor subunit alpha 2)
- HOMER3 (homer scaffold protein 3)
- HEPACAM (hepatic and glial cell adhesion molecule)
- GYS1 (glycogen synthase 1)
- PRRC2A (proline rich coiled-coil 2A)
- DOK3 (docking protein 3)
- MYBPH (myosin binding protein H)
- TMSB10 (thymosin beta 10)
- TREX1 (three prime repair exonuclease 1)
- PIP5K1C (phosphatidylinositol-4-phosphate 5-kinase type 1 gamma)
- TIAL1 (TIA1 cytotoxic granule associated RNA binding protein like 1)
- UTF1 (undifferentiated embryonic cell transcription factor 1)
- TUBB3 (tubulin beta 3 class III)
- NOTCH3 (notch receptor 3)
- SOX5 (SRY-box transcription factor 5)
- MPZ (myelin protein zero)
- BYSL (bystin like)
- SNAPC2 (small nuclear RNA activating complex polypeptide 2)
- KRT19 (keratin 19)
- P4HB (prolyl 4-hydroxylase subunit beta)
- DCANP1 (dendritic cell associated nuclear protein 1)
- SERPINE1 (serpin family E member 1)
- PGBD5 (piggyBac transposable element derived 5)
- HBA1 (hemoglobin subunit alpha 1)
- MARF1 (meiosis regulator and mRNA stability factor 1)
- HCST (hematopoietic cell signal transducer)
- ENGASE (endo-beta-N-acetylglucosaminidase)
- IL38 (interleukin 38)
- PLEKHM1 (pleckstrin homology and RUN domain containing M1)
- TCF7L1 (transcription factor 7 like 1)

Gene set: hsa-miR-4787-5p
Link: http://www.targetscan.org/cgi-bin/targetscan/vert_70/targetscan.cgi?mirg=hsa-miR-4787-5p
